Gene list: TG(20:0/20:2n6/18:1(11Z))
Species: Homo sapiens
Database: Harmonizome dataset HMDB Metabolites of Enzymes
Link: http://www.hmdb.ca/metabolites/HMDB45924
Set type: metabolite
Association: protein-metabolite associations by manual literature curation
Measurement: association by literature curation

Genes (34):
- MTTP (microsomal triglyceride transfer protein)
- APOA1 (apolipoprotein A1)
- PNPLA4 (patatin like domain 4, phospholipase and triacylglycerol lipase)
- LIPA (lipase A, lysosomal acid type)
- CPT2 (carnitine palmitoyltransferase 2)
- LIPG (lipase G, endothelial type)
- MOGAT3 (monoacylglycerol O-acyltransferase 3)
- MOGAT2 (monoacylglycerol O-acyltransferase 2)
- MGLL (monoglyceride lipase)
- DGAT2 (diacylglycerol O-acyltransferase 2)
- CEL (carboxyl ester lipase)
- PLB1 (phospholipase B1)
- APOA5 (apolipoprotein A5)
- CETP (cholesteryl ester transfer protein)
- APOB (apolipoprotein B)
- LIPC (lipase C, hepatic type)
- APOC3 (apolipoprotein C3)
- PNLIPRP2 (pancreatic lipase related protein 2 (gene/pseudogene))
- PNLIP (pancreatic lipase)
- LPL (lipoprotein lipase)
- PNPLA3 (patatin like domain 3, 1-acylglycerol-3-phosphate O-acyltransferase)
- APOE (apolipoprotein E)
- CES1 (carboxylesterase 1)
- SLC27A1 (solute carrier family 27 member 1)
- P4HB (prolyl 4-hydroxylase subunit beta)
- DGAT1 (diacylglycerol O-acyltransferase 1)
- LIPF (lipase F, gastric type)
- LIPE (lipase E, hormone sensitive type)
- APOA4 (apolipoprotein A4)
- MOGAT1 (monoacylglycerol O-acyltransferase 1)
- CPT1B (carnitine palmitoyltransferase 1B)
- CD36 (CD36 molecule (CD36 blood group))
- CPT1A (carnitine palmitoyltransferase 1A)
- PNLIPRP1 (pancreatic lipase related protein 1)
